# Monocyte, Blood, Leukemia

Organism: Homo sapiens
Source: CellMarker 2.0
Tissue: Blood
Condition: Leukemia

Marker genes (3):
- TMEM119 (transmembrane protein 119): experiment (PMID 34667077)
- AIF1 (allograft inflammatory factor 1): reported as IBA1; experiment (PMID 34667077)
- CD14 (CD14 molecule): experiment (PMID 32907628)

Cell Ontology: CL:0000576
Papers: Natural display of nuclear-encoded RNA on the cell surface and its impact on cell interaction. Genome biology 2020 (PMID 32907628) | MET overexpression contributes to STAT4-PD-L1 signaling activation associated with tumor-associated, macrophages-mediated immunosuppression in primary glioblastoma. Journal for immunotherapy of cancer 2021 (PMID 34667077)
